# mRNA 5'-cap (guanine-N7-)-methyltransferase activity

Organism: Caenorhabditis elegans
Source: Gene Ontology annotations
Aspect: molecular function
Evidence codes: IBA biological aspect of ancestor; IEA electronic annotation; ISS sequence or structural similarity

Catalysis of the reaction: S-adenosyl-L-methionine + G(5')pppR-RNA = S-adenosyl-L-homocysteine + m7G(5')pppR-RNA. m7G(5')pppR-RNA is mRNA containing an N7-methylguanine cap; R may be guanosine or adenosine.

Genes annotated directly (1):
- tag-72 (mRNA cap guanine-N(7) methyltransferase): enables, IEA; ISS; IBA

Identifier: GO:0004482
Parent terms: is a N-methyltransferase activity; is a mRNA methyltransferase activity
